Organism: Gallus gallus
Source: miEAA, miRBase Seed family mature

microRNAs (1):
- gga-miR-6665-5p

microRNA set: GCCUGAA
